# Inflexible adherence to routines

Organism: Homo sapiens
Source: Human Phenotype Ontology gene annotations

A need to strictly adhere to repetitive routines or patterns of behavior which are created by the environment. One becomes upset or distressed when their routines are disrupted or altered.

Genes with this phenotype in their diseases (8):
- FEM1B (fem-1 homolog B): neurodevelopmental disorder with behavioral, ear, and skeletal abnormalities (OMIM:621263, 1/1)
- FOXP1 (forkhead box P1): intellectual disability-severe speech delay-mild dysmorphism syndrome (OMIM:613670, 2/2)
- GLRA2 (glycine receptor alpha 2): intellectual developmental disorder, X-linked, syndromic, Pilorge type (OMIM:301076, 1/2)
- MECP2 (methyl-CpG binding protein 2): autistic disorder (OMIM:300496)
- NLGN3 (neuroligin 3): autism, susceptibility to, X-linked 1 (OMIM:300425); autism (OMIM:209850)
- NLGN4X (neuroligin 4 X-linked): autism, susceptibility to, X-linked 2 (OMIM:300495); autism (OMIM:209850)
- SNRPN (small nuclear ribonucleoprotein polypeptide N): autism (OMIM:209850)
- UBR5 (ubiquitin protein ligase E3 component n-recognin 5): neurodevelopmental disorder with speech delay and behavioral abnormalities (OMIM:621372, 1/1)

Identifier: HP:0000732
Parent terms: is a Insistence on sameness
